Organism: Homo sapiens
Source: GTRD 20.06 (part 1 of 3)
Method: at least one ChIP-seq meta-cluster of the factor in the promoter, -1000 to +100 bp from the transcription start site

Bound genes (8345):
A1CF, AAAS, AADACP1, AADAT, AAGAB, AAK1, AAMDC, AAMP, AAR2, AARS2, AARSD1, AASDH, AASDHPPT, AATF, ABCB10, ABCB7, ABCB8, ABCB9, ABCC13, ABCC4, ABCC5-AS1, ABCD4, ABCE1, ABCF2, ABCF3,
ABHD10, ABHD11, ABHD12, ABHD13, ABHD14A, ABHD14A-ACY1, ABHD14B, ABHD16A, ABHD17C, ABHD18, ABHD5, ABI1, ABI2, ABITRAM, ABR, ABRAXAS1, ABRAXAS2, ABT1, AC002094.4, AC002310.4, AC002456.1, AC002470.1, AC002511.1, AC004053.1, AC004156.1,
AC004241.4, AC004771.4, AC004803.1, AC004825.2, AC004839.2, AC004870.4, AC005013.1, AC005100.1, AC005154.4, AC005229.4, AC005280.1, AC005288.1, AC005342.1, AC005486.1, AC005523.1, AC005549.1, AC005696.1, AC005746.2, AC005920.1, AC005921.2, AC006115.1, AC006116.9, AC006213.2, AC006449.6, AC006947.1,
AC007029.1, AC007250.1, AC007405.3, AC007491.1, AC007563.2, AC007663.3, AC007731.3, AC007879.1, AC007881.3, AC008083.3, AC008440.3, AC008443.4, AC008572.1, AC008601.1, AC008686.1, AC008703.1, AC008738.1, AC008764.5, AC008764.6, AC008875.1, AC009118.2, AC009126.1, AC009133.4, AC009163.7, AC009229.2,
AC009309.1, AC009464.1, AC009495.3, AC009522.1, AC009570.1, AC009812.1, AC010198.1, AC010280.1, AC010319.3, AC010327.5, AC010504.1, AC010761.6, AC011445.2, AC011466.1, AC011468.5, AC011481.1, AC011731.1, AC011815.1, AC012038.1, AC012081.1, AC012307.1, AC012358.3, AC012360.2, AC012442.2, AC012615.1,
AC013394.1, AC013546.1, AC015468.3, AC015660.2, AC015712.1, AC015726.2, AC015795.1, AC015802.3, AC015802.4, AC015871.4, AC016027.1, AC016257.1, AC016405.2, AC016738.1, AC017083.1, AC018653.1, AC018752.1, AC019131.1, AC019211.1, AC020891.1, AC020910.5, AC021016.3, AC022509.3, AC022509.4, AC022537.1,
AC022613.2, AC022784.3, AC022884.1, AC023310.4, AC023509.3, AC024267.6, AC025265.2, AC025437.5, AC026202.3, AC026320.1, AC026691.1, AC026780.1, AC027279.1, AC027644.3, AC032019.1, AC034102.3, AC034195.1, AC048341.2, AC048383.1, AC055717.2, AC064807.3, AC067747.1, AC067750.1, AC067930.1, AC068205.2,
AC068295.1, AC068389.1, AC068389.2, AC068473.5, AC068724.1, AC068831.6, AC068987.2, AC072062.1, AC073046.1, AC073314.1, AC073508.3, AC074194.1, AC079305.1, AC079336.1, AC079384.1, AC079414.3, AC083843.2, AC084082.1, AC084809.1, AC087239.1, AC087388.1, AC087392.5, AC087623.1, AC087623.2, AC087897.2,
AC090115.1, AC090181.2, AC090206.1, AC090260.1, AC090360.1, AC090607.5, AC090630.1, AC090679.2, AC090844.2, AC090912.1, AC090983.1, AC091271.1, AC092117.1, AC092159.3, AC092295.1, AC092567.1, AC092675.1, AC092807.3, AC092944.1, AC093072.1, AC093277.1, AC093503.1, AC093627.7, AC093668.2, AC096588.1,
AC096920.1, AC097358.2, AC097532.2, AC097641.2, AC098614.1, AC098850.2, AC098934.4, AC099343.2, AC099509.2, AC100835.1, AC100872.2, AC103591.3, AC103952.1, AC104123.1, AC104662.2, AC106028.2, AC106795.3, AC107241.1, AC107373.2, AC108863.2, AC110769.2, AC110792.3, AC110800.1, AC112220.2, AC114271.1,
AC114956.3, AC116036.2, AC117394.2, AC118553.1, AC118754.2, AC119427.1, AC120024.1, AC123023.1, AC124067.4, AC124944.1, AC125494.1, AC125603.1, AC125603.3, AC127002.2, AC129510.1, AC130343.2, AC131211.1, AC131254.2, AC133550.3, AC133552.5, AC134043.2, AC134772.1, AC135048.3, AC135279.4, AC135388.1,
AC135507.1, AC137590.2, AC138207.4, AC139530.1, AC142472.1, AC144836.1, AC145285.3, AC211433.2, AC211476.2, AC233280.1, AC233992.3, AC242426.2, AC242426.3, AC243571.2, AC243585.2, AC243773.2, AC243960.3, AC245014.1, AC246785.3, ACAA1, ACACA, ACAD10, ACAD9, ACADL, ACADM,
ACAP2, ACAP3, ACBD5, ACCS, ACER2, ACO1, ACO2, ACOT13, ACOT9, ACOX2, ACOX3, ACP1, ACP3, ACP6, ACSF3, ACSS1, ACSS3, ACTB, ACTG1P25, ACTN1, ACTN1-DT, ACTN3, ACTN4, ACTR10, ACTR1A,
ACTR1B, ACTR2, ACTR3, ACTR3C, ACTR6, ACVR2A, ACYP2, AD000671.3, ADAM17, ADAM22, ADAMTS1, ADAMTS17, ADAMTS3, ADAMTS5, ADAMTS6, ADAMTS9-AS1, ADAMTSL1, ADAP2, ADAR, ADARB1, ADAT1, ADAT2, ADCY6, ADCY6-DT, ADD2,
ADD3, ADGRA2, ADGRA3P1, ADGRE3, ADGRF3, ADGRL1, ADH5, ADIPOQ, ADIPOR2, ADK, ADNP, ADO, ADPGK, ADPRS, ADRA1A, ADRA2A, ADSS2, AEBP2, AF015720.1, AF129075.2, AF212831.1, AF213884.3, AFF1, AFF4, AFF4-DT,
AFG1L, AFG2A, AFG2B, AFG3L1P, AFTPH, AGAP1, AGAP1-IT1, AGAP3, AGBL5, AGBL5-AS1, AGFG1, AGK, AGK-DT, AGO2, AGPAT3, AGPS, AGPS-DT, AGR2, AGTR1, AHCTF1, AHCY, AHCYL1, AHCYL2, AIDA, AIFM1,
AIMP1, AIP, AIRIM, AJ009632.2, AJ239318.1, AJAP1, AJUBA, AK1, AK3, AK6, AKAP10, AKAP11, AKAP12, AKAP13, AKAP17A, AKAP2, AKAP3, AKAP6, AKAP7, AKAP8, AKAP9, AKIP1, AKIRIN2, AKR1C3, AKT1,
AKT2, AL008721.2, AL021578.1, AL022318.1, AL022323.2, AL023806.1, AL031274.1, AL031280.1, AL031429.2, AL031432.3, AL031665.2, AL033528.2, AL034428.1, AL049594.1, AL049780.2, AL049794.2, AL050403.2, AL117335.1, AL118558.3, AL121759.2, AL121790.2, AL121929.1, AL122010.1, AL132712.1, AL133304.1,
AL133410.1, AL135786.2, AL135878.1, AL135902.2, AL136115.1, AL136301.1, AL137060.3, AL137802.2, AL137856.1, AL138760.1, AL138831.1, AL138899.1, AL138995.1, AL139035.1, AL139099.4, AL139412.1, AL139424.1, AL157392.5, AL157400.5, AL157813.1, AL157904.1, AL157937.1, AL158211.3, AL158835.2, AL160291.1,
AL160313.1, AL161729.1, AL161729.2, AL161772.1, AL161782.1, AL161937.1, AL162713.1, AL353708.1, AL353708.3, AL353771.1, AL353803.4, AL354984.2, AL355001.2, AL355472.2, AL355974.1, AL356133.2, AL356289.1, AL356488.2, AL356859.1, AL357033.3, AL357314.1, AL358790.1, AL358933.1, AL359397.1, AL359710.1,
AL359880.1, AL360012.1, AL360268.2, AL365356.1, AL365436.2, AL390294.1, AL392046.1, AL442128.2, AL445309.1, AL451007.2, AL512604.3, AL512625.2, AL512652.1, AL513211.1, AL513523.3, AL513523.4, AL589990.1, AL590068.1, AL590666.3, AL590787.1, AL591845.1, AL627171.1, AL691403.2, AL691432.2, AL731533.1,
AL732314.6, ALB, ALCAM, ALDH16A1, ALDH1A2, ALDH1A3, ALDH1A3-AS1, ALDH3A2, ALDH3B2, ALDH7A1, ALDOA, ALG1, ALG10, ALG10B, ALG14, ALG2, ALG3, ALG5, ALG6, ALG8, ALG9, ALKBH2, ALKBH3, ALKBH4, ALKBH5,
ALKBH8, ALMS1, ALOXE3, ALPK1, ALPL, ALS2, ALYREF, AMACR, AMBRA1, AMD1, AMER1, AMN1, AMN1-AS1, AMOTL1, AMOTL2, AMPH, AMTN, ANAPC1, ANAPC10, ANAPC11, ANAPC13, ANAPC2, ANAPC5, ANAPC7, ANG,
ANGEL1, ANGEL2, ANGPTL3, ANK3, ANKAR, ANKH, ANKIB1, ANKLE2, ANKRA2, ANKRD10, ANKRD13A, ANKRD13B, ANKRD13C-DT, ANKRD13D, ANKRD17, ANKRD17-DT, ANKRD18B, ANKRD19P, ANKRD20A11P, ANKRD20A5P, ANKRD24, ANKRD26, ANKRD28, ANKRD31, ANKRD33BP1,
ANKRD36BP2, ANKRD36C, ANKRD37, ANKRD40, ANKRD46, ANKRD50, ANKRD54, ANKRD55-AS1, ANKS1B, ANKS3, ANKS6, ANKUB1, ANO10, ANO4, ANO6, ANO8, ANP32A, ANP32B, ANTKMT, ANTXR1, ANXA1, ANXA10, ANXA2R, ANXA2R-AS1, ANXA4,
ANXA5, AOPEP, AP000282.1, AP000477.1, AP000769.2, AP000894.4, AP000911.1, AP001062.2, AP001063.1, AP001107.3, AP001107.5, AP001172.2, AP001178.1, AP001208.1, AP001266.1, AP001267.1, AP001269.4, AP001412.1, AP001437.1, AP001599.1, AP001619.1, AP001625.2, AP002478.2, AP002893.1, AP003068.1,
AP003068.3, AP003419.2, AP003419.3, AP004609.3, AP005131.4, AP005242.3, AP005329.3, AP005432.1, AP006287.2, AP1G1, AP1G2, AP1M1, AP2A2, AP2B1, AP2S1, AP3B1, AP3S1, AP3S2, AP4B1, AP4E1, AP4M1, AP5B1, AP5M1, AP5S1, APBA1,
APBA3, APBB1, APBB2, APEH, APEX1, APEX2, APH1A, API5, APIP, APLF, APMAP, APOD, APOF, APOL2, APOLD1, APP, APP-DT, APPL1, APTX, AQP4, AR, ARAP2, ARB2A, AREL1, ARF3,
ARF4, ARF5, ARF6, ARFGAP1, ARFGAP2, ARFGEF1, ARFGEF1-DT, ARFGEF3, ARFRP1, ARGLU1, ARHGAP1, ARHGAP11A, ARHGAP11B-DT, ARHGAP20, ARHGAP23, ARHGAP24, ARHGAP25, ARHGAP26, ARHGAP29-AS1, ARHGAP31-AS1, ARHGAP32, ARHGAP5, ARHGDIB, ARHGEF1, ARHGEF11,
ARHGEF12, ARHGEF17, ARHGEF26, ARHGEF37, ARHGEF38, ARHGEF39, ARHGEF4, ARHGEF7, ARHGEF7-AS2, ARID1A, ARID1B, ARID2, ARID4A, ARID4B, ARID5B, ARIH1, ARK2N, ARL1, ARL14EP, ARL14EPP1, ARL16, ARL2BP, ARL4A, ARL5B, ARL6,
ARL6IP4, ARL6IP6, ARL8B, ARMC1, ARMC2, ARMC8, ARMH3, ARPC1A, ARPC2, ARPC3, ARPC5, ARPIN, ARPIN-AP3S2, ARPP19, ARRB1, ARRB2, ARRDC1-AS1, ARRDC2, ARRDC3, ARRDC3-AS1, ARSK, ASAH2B, ASB13, ASB5, ASB7,
ASB8, ASB9, ASCC1, ASCC2, ASCC3, ASF1A, ASH1L, ASH2L, ASIC2, ASNS, ASNSD1, ASPH, ASRGL1, ASTL, ASXL1, ATAD1, ATAD2, ATAD2B, ATAD3A, ATAD3B, ATAD5, ATF1, ATF3, ATF5, ATF6,
ATF6-DT, ATF6B, ATF7, ATF7-NPFF, ATF7IP, ATG101, ATG12, ATG13, ATG16L1, ATG2A, ATG3, ATG4B, ATG4C, ATG5, ATG7, ATL1, ATL2, ATL3, ATM, ATN1, ATOH8, ATP10A, ATP11A, ATP11C, ATP13A2,
ATP13A4, ATP1A1-AS1, ATP23, ATP2B1, ATP5F1D, ATP5MC2, ATP5ME, ATP5MF, ATP5MF-PTCD1, ATP5MG, ATP5MJ, ATP5MK, ATP5PB, ATP5PF, ATP5PO, ATP6AP1, ATP6AP1-DT, ATP6V0B, ATP6V0C, ATP6V0D1, ATP6V1A, ATP6V1C1, ATP6V1D, ATP6V1E1, ATP6V1F,
ATP6V1G1, ATP6V1H, ATP7A, ATP8A1, ATP8A2, ATP8B1, ATP8B1-AS1, ATP8B4, ATPAF1, ATPAF2, ATPSCKMT, ATR, ATRAID, ATRN, ATXN2, ATXN2-AS, ATXN2L, ATXN7, ATXN7L1, ATXN7L2, ATXN7L3B, AUH, AUNIP, AUP1, AURKA,
AURKAIP1, AZI2, AZIN1, B3GALNT1, B3GALT4, B3GALT9, B3GLCT, B3GNT5, B4GALNT1, B4GALT1, B4GALT5, B4GALT7, B4GAT1, B4GAT1-DT, B9D1, BABAM1, BABAM2, BACH2, BAG1, BAG5, BAG6, BAHCC1, BAIAP2, BAIAP2-DT, BANF1,
BAP1, BARX2, BASP1, BATF, BAZ1A, BAZ1B, BAZ2A, BAZ2B, BBOF1, BBS1, BBS2, BBS5, BBS7, BBS7-DT, BBX, BCAP29, BCAR1, BCAR3, BCAS1, BCAS2, BCAT2, BCKDHA, BCL11A, BCL2L11, BCL2L12,
BCL2L13, BCL2L14, BCL2L2, BCL2L2-PABPN1, BCL7A, BCL9, BCL9L, BCLAF1, BCOR, BCORL1, BCR, BCRP8, BECN1, BEND3, BEND5, BEND6, BET1, BET1L, BFSP1, BHLHE40, BHLHE40-AS1, BHLHE41, BICD1, BICD2, BICRA,
BICRA-AS2, BIN1, BIN3, BIRC2, BIRC3, BIRC5, BIRC6, BIVM, BKGD, BLNK, BLOC1S1, BLOC1S4, BLTP2, BLTP3B, BLTP3B-DT, BLZF1, BMF, BMI1, BMP2K, BMP2K-DT, BMP8A, BMP8B, BMPR1A, BMPR1B, BMS1,
BMS1P4, BMS1P4-AGAP5, BMX, BNC1, BNC2, BNIP1, BNIP3, BOD1, BOD1L1, BOLA3, BOLA3-DT, BOP1, BORCS7, BORCS8, BPGM, BPNT1, BPTF, BRAF, BRAP, BRCA1, BRD2, BRD7, BRD8, BRD9, BRF1,
BRF2, BRI3BP, BRINP2, BRINP3, BRINP3-DT, BRIX1, BRK1, BRMS1, BROX, BRPF1, BRWD1, BRWD3, BTBD1, BTBD7, BTG3, BTNL12P, BTNL9, BTRC, BUB1B, BUD13, BUD13-DT, BUD23, BUD31, BYSL, BZW1,
C10orf88, C10orf95-AS1, C11orf52, C11orf58, C11orf68, C11orf71, C12orf43, C12orf75, C12orf76, C14orf119, C15orf40, C15orf61, C17orf100, C17orf67, C17orf75, C18orf54, C19orf44, C19orf53, C1D, C1orf105, C1orf116, C1orf122, C1orf159, C1orf174, C1orf21,
C1orf35, C1orf53, C1orf74, C1QTNF1, C20orf96, C21orf58, C21orf91, C22orf46P, C2CD2, C2CD2L, C2CD3, C2CD5, C2orf42, C2orf68, C2orf92, C3orf38, C3orf80, C4orf33, C4orf36, C4orf46, C5orf24, C5orf63, C6orf47, C6orf52, C6orf89,
C8orf33, C8orf34, C8orf34-AS1, C8orf44, C8orf76, C8orf82, C9, C9orf152, C9orf43, C9orf72, CA1, CA10, CA12, CA13, CA8, CAAP1, CAB39, CAB39L, CABIN1, CABLES1, CABP4, CACNA1A, CACNA2D2, CACNA2D4, CACNB2,
CACTIN, CACUL1, CAD, CADM1, CADPS2, CALCOCO1, CALD1, CALM1, CALM2, CALM3, CALR3, CAMK2B, CAMK2D, CAMKMT, CAMLG, CAMSAP1, CANT1, CANX, CAPN1, CAPN1-AS1, CAPN13, CAPN14, CAPN5, CAPNS1, CAPRIN2,
CAPS2, CAPZA1, CAPZA2, CAPZB, CARD8, CARF, CARNMT1, CARS1, CARS2, CASC3, CASD1, CASK, CASKIN2, CASP2, CASP7, CASP9, CAST, CASZ1, CATSPERE, CATSPERG, CATSPERT, CAV1, CBFA2T2, CBLB, CBLL1,
CBLL1-AS1, CBLN2, CBR1, CBR3-AS1, CBX1, CBX3, CBX4, CBX5, CC2D1B, CC2D2B, CCAR1, CCAR2, CCDC102B, CCDC106, CCDC107, CCDC112, CCDC117, CCDC12, CCDC122, CCDC124, CCDC125, CCDC126, CCDC127, CCDC146, CCDC15,
CCDC150, CCDC159, CCDC163, CCDC171, CCDC174, CCDC18, CCDC183, CCDC184, CCDC191, CCDC192, CCDC25, CCDC43, CCDC47, CCDC57, CCDC59, CCDC6, CCDC7, CCDC71L, CCDC77, CCDC82, CCDC83, CCDC85C, CCDC86, CCDC88A, CCDC88B,
CCDC88C, CCDC9, CCDC90B, CCDC97, CCDC9B, CCL14, CCL28, CCN3, CCNB1, CCNC, CCND1, CCND3, CCNDBP1, CCNE2, CCNG2, CCNI, CCNJ, CCNK, CCNL1, CCNL2, CCNO, CCNO-DT, CCNQ, CCNT1, CCNT2,
CCPG1, CCS, CCSER1, CCT3, CCT4, CCT5, CCT6A, CCT6B, CCT6P1, CCT7, CCT8, CD274, CD276, CD46, CD59, CD72, CD99P1, CDA, CDAN1, CDC123, CDC23, CDC25B, CDC25C, CDC26, CDC27,
CDC34, CDC40, CDC42, CDC42BPG, CDC42EP2, CDC42EP3, CDC42SE1, CDC45, CDC50A, CDC5L, CDC6, CDC73, CDCA3, CDCA4, CDCA5, CDCA7, CDCA7L, CDCA8, CDH26, CDH4, CDH7, CDHR2, CDHR3, CDK1, CDK11A,
CDK11B, CDK12, CDK13, CDK14, CDK16, CDK17, CDK19, CDK2, CDK2AP2, CDK3, CDK5, CDK5R1, CDK5RAP1, CDK5RAP2, CDK5RAP3, CDK6, CDK8, CDK9, CDKAL1, CDKL1, CDKL3, CDKN1A, CDKN1B, CDKN2AIP, CDKN2B,
CDKN2C, CDNF, CDO1, CDR2, CDS1, CDV3, CDYL, CDYL-AS1, CEACAM16-AS1, CEBPA, CEBPA-DT, CEBPG, CEMIP, CEMIP2, CENPB, CENPBD1P, CENPC, CENPK, CENPL, CENPO, CENPP, CENPQ, CENPS, CENPS-CORT, CENPT,
CENPU, CENPW, CEP104, CEP112, CEP120, CEP128, CEP192, CEP20, CEP290, CEP295, CEP350, CEP44, CEP57, CEP63, CEP68, CEP83, CEP83-DT, CEPT1, CERT1, CETN3, CETN3-AS1, CFAP119, CFAP20, CFAP276, CFAP298,
CFAP298-TCP10L, CFAP410, CFAP418, CFAP45, CFAP52, CFAP65-AS1, CFAP68, CFAP69, CFAP73, CFAP90, CFAP96, CFAP97, CFAP99, CFDP1, CFL1, CFL1P1, CFL2, CFLAR, CGGBP1, CGRRF1, CHAC2, CHCHD1, CHCHD2, CHCHD3, CHCHD4,
CHD1, CHD1L, CHD2, CHD3, CHD6, CHD7, CHD8, CHD9, CHDH, CHEK1, CHERP, CHFR, CHGB, CHID1, CHKA, CHMP1B, CHMP2B, CHMP3, CHMP4B, CHMP4C, CHMP5, CHMP6, CHMP7, CHN1, CHP1,
CHPF2, CHPT1, CHRAC1, CHRM1-AS1, CHRM3, CHRM3-AS2, CHRNA2, CHSY1, CHTOP, CIAO1, CIAO2A, CIAO3, CIBAR1, CIBAR1-DT, CIC, CIDECP1, CILK1, CIMIP6, CIPC, CITED2, CIZ1, CKS1B, CKS2, CLASP1, CLASP2,
CLBA1, CLCF1, CLCN3, CLDN1, CLDN12, CLDN16, CLDN4, CLDN8, CLDND1, CLEC16A, CLGN, CLHC1, CLIP1, CLK2, CLK3, CLN5, CLN6, CLN8, CLNK, CLNS1A, CLOCK, CLP1, CLPB, CLPP, CLPTM1,
CLPTM1L, CLPX, CLTB, CLTC, CLTCL1, CLUH, CLUL1, CLYBL, CMBL, CMC1, CMTM7, CMTR1, CMTR2, CNBD2, CNBP, CNDP2, CNGA1, CNIH1, CNIH2, CNIH4, CNOT10, CNOT11, CNOT2, CNOT3, CNOT4,
CNOT6, CNOT6L, CNOT9, CNPPD1, CNPY2, CNPY4, CNTD1, CNTLN, CNTN4, CNTNAP2, CNTNAP3C, COA1, COA3, COA4, COA5, COA6, COA6-AS1, COA7, COA8, COBLL1, COG2, COG3, COG4, COG5, COG6,
COG7, COL18A1, COL4A2, COL6A4P1, COL9A1, COLCA1, COMMD1, COMMD10, COMMD2, COMMD4, COMMD7, COMMD9, COMT, COP1, COPA, COPB1, COPE, COPG1, COPRS, COPS2, COPS4, COPS5, COPS6, COPS7A, COPS7B,
COPS8, COPS8-DT, COPS9, COQ10B, COQ3, COQ4, COQ5, COQ6, COQ7, COQ7-DT, CORO1C, CORO2A, CORO6, CORO7, COX16, COX17, COX19, COX4I1, COX5A, COX6A1, COX6C, COX7A2, COX7A2L, COX7B, COX7C,
COX8A, COXFA4, CPB2-AS1, CPEB4, CPLANE1, CPLANE2, CPM, CPNE1, CPNE4, CPOX, CPPED1, CPSF1, CPSF4, CPVL, CRADD, CRAMP1, CRAT, CRBN, CRCP, CREB3, CREBBP, CREBL2, CREG2, CREM, CRIM1,
CRIM1-DT, CRIPTO, CRISP3, CRISPLD1, CRKL, CRLF1, CRLF3, CRLS1, CROCCP2, CROT, CRPPA, CRTAM, CRTAP, CRTC1, CRTC2, CRTC3, CRY1, CRYBA2, CRYBB2P1, CRYBG1, CRYZ, CRYZL1, CSAD, CSGALNACT1, CSGALNACT1-AS1,
CSNK1A1, CSNK1A1L, CSNK1E, CSNK2B, CSPP1, CSRNP1, CSRNP3, CSRP1, CSRP1-AS1, CSTF1, CSTF2T, CSTF3, CSTF3-DT, CSTPP1, CT62, CTBP2, CTDP1, CTDSP1, CTDSP2, CTHRC1, CTNNA1, CTNNA1-AS1, CTNNAL1, CTNNB1, CTNNBIP1,
CTNNBL1, CTNND1, CTNND2, CTR9, CTSL, CTTNBP2, CTU1, CTXND1, CUEDC1, CUL1, CUL2, CUL4A, CUL7, CUTA, CUX1, CWC15, CWC25, CWC27, CWF19L1, CWF19L2, CWH43, CXADR, CXCL13, CXCL2, CXCL8,
CXCR6, CXXC4, CXXC5, CYB561, CYB561D1, CYB561D2, CYB5A, CYB5B, CYB5D1, CYB5D2, CYBC1, CYC1, CYCS, CYP1B1-AS1, CYP20A1, CYP2W1, CYP3A43, CYP46A1, CYP4F3, CYP4F8, CYP4V2, CYP51A1, CYP7A1, CYREN, CYRIB,
CYTH1, CYTIP, CZIB, CZIB-DT, DAAM1, DAB1-AS1, DAB2, DAB2IP, DAD1, DAGLB, DALRD3, DAP, DAP3, DAPK2, DARS1, DARS2, DAXX, DAZAP1, DBF4, DBF4B, DBI, DBIL5P, DBNL, DBP, DCAF1,
DCAF11, DCAF13, DCAF17, DCAF5, DCAF8, DCAKD, DCDC1, DCDC2, DCLK2, DCLRE1A, DCLRE1B, DCP1A, DCP1B, DCPH1, DCTN2, DCTN4, DCTN5, DCUN1D2, DCUN1D3, DCUN1D4, DCUN1D5, DCXR, DCXR-DT, DDB1, DDHD2,
DDI2, DDIT4, DDX1, DDX10, DDX11, DDX11-AS1, DDX11L17, DDX18, DDX19A, DDX19A-DT, DDX19B, DDX23, DDX25, DDX31, DDX39B, DDX39B-AS1, DDX41, DDX42, DDX46, DDX47, DDX49, DDX50, DDX51, DDX52, DDX55,
DDX56, DDX59, DDX6, DEAF1, DECR1, DEDD, DEDD2, DEFB132, DEGS1, DEGS2, DELE1, DEMA1, DENND1B, DENND2B, DENND4B, DENND4C, DENND6A, DENND6A-DT, DEPDC1B, DEPDC4, DERA, DERL2, DET1, DFFA, DFFB,
DGAT1, DGAT2, DGAT2-DT, DGCR6L, DGCR8, DGKA, DGKE, DGUOK, DHPS, DHRS13, DHRS4-AS1, DHRS7B, DHTKD1, DHX16, DHX29, DHX30, DHX32, DHX33, DHX34, DHX38, DHX40, DHX8, DHX9, DIABLO, DIAPH1,
DICER1, DICER1-AS1, DIDO1, DIMT1, DIP2A, DIP2B, DIP2C, DIPK1A, DIRAS2, DIS3L, DIS3L-AS1, DIS3L2, DISC1, DISP3, DIXDC1, DLAT, DLD, DLEU2, DLG2, DLG5, DLGAP1, DLGAP4, DLL1, DLL3, DLST,
DLX5, DLX6, DMAP1, DMGDH, DMRT2, DMRTA1, DMTF1, DMTF1-AS1, DMXL1, DNAAF1, DNAAF10, DNAAF11, DNAAF19, DNAAF4, DNAAF4-CCPG1, DNAAF5, DNAAF8, DNAH14, DNAH2, DNAH5, DNAH8, DNAI3, DNAI7, DNAJA2, DNAJA2-DT,
DNAJA3, DNAJB1, DNAJB11, DNAJB12, DNAJB14, DNAJB2, DNAJB4, DNAJB6, DNAJB9, DNAJC10, DNAJC11, DNAJC16, DNAJC17, DNAJC19, DNAJC2, DNAJC24, DNAJC25, DNAJC25-GNG10, DNAJC30, DNAJC4, DNAJC5, DNAJC5B, DNAJC6, DNAJC8, DNAJC9-AS1,
DNAL1, DNASE1, DNLZ, DNM1, DNM1L, DNMT1, DNMT3A, DNPEP, DNPEP-AS1, DNTTIP1, DNTTIP2, DOCK3, DOCK4, DOCK5, DOCK9, DOK1, DONSON, DOP1A, DOP1B, DORIP1, DOT1L, DPAGT1, DPF2, DPH1, DPH3,
DPH5, DPH5-DT, DPH6, DPH6-DT, DPH7, DPP3, DPP4, DPP8, DPP9, DPY19L2, DPY19L2P3, DPY19L2P4, DPY19L4, DPY30, DR1, DRAM1, DRAM2, DRAP1, DRC7, DRC8, DRC9, DRD3, DRG1, DRG2, DSCC1,
DSN1, DST, DSTN, DSTYK, DTD1, DTD2, DTNB, DTWD1, DTWD2, DTX3L, DTYMK, DUS1L, DUS2, DUS3L, DUS4L, DUSP1, DUSP11, DUSP14, DUSP16, DUSP19, DUSP4, DUSP6, DUSP7, DYM, DYNC1I2,
DYNC1LI1, DYNC2H1, DYNC2I1, DYNLRB2, DYNLT2, DYNLT2B, DYNLT3, DYRK1A, DYRK4, DZANK1, E2F3, E2F4, E2F6, E2F7, E4F1, EAPP, EARS2, EBAG9, EBLN3P, EBPL, ECD, ECE2, ECH1, ECHDC1, ECT2,
EDC3, EDC4, EDEM2, EDF1, EDRF1, EDRF1-DT, EEA1, EED, EEF1A1, EEF1A1P23, EEF1A1P31, EEF1A2, EEF1AKMT1, EEF1AKMT2, EEF1AKMT3, EEF1B2, EEF1D, EEF1G, EEF2K, EEFSEC, EEIG1, EEIG2, EEPD1, EFCAB11, EFCAB13,
EFCAB14, EFCAB5, EFCAB7, EFHD1, EFL1, EFNA5, EFR3A, EFTUD2, EGLN3, EHD1, EHD3, EHD4, EHF, EHHADH, EHMT1, EHMT2, EI24, EID1, EID2, EID2B, EIF1, EIF1AD, EIF1AY, EIF1B, EIF2A,
EIF2AK2, EIF2B1, EIF2B3, EIF2B4, EIF2B5, EIF2D, EIF2S1, EIF2S2, EIF2S3, EIF3A, EIF3B, EIF3D, EIF3E, EIF3F, EIF3G, EIF3H, EIF3J, EIF3J-DT, EIF3K, EIF3L, EIF4A2, EIF4B, EIF4E, EIF4E2, EIF4E3,
EIF4ENIF1, EIF4G2, EIF4H, EIF5, EIF5A, EIF5B, EIPR1, ELAC1, ELAPOR1, ELAVL2, ELF1, ELF2, ELF5, ELK1, ELK3, ELK4, ELMOD3, ELN, ELOA-AS1, ELOA3D, ELOB, ELOC, ELOF1, ELOVL1, ELOVL2,
ELOVL2-AS1, ELOVL4, ELOVL5, ELOVL7, ELP1, ELP2, ELP3, ELP4, ELP6, ELSPBP1, EMC1, EMC1-AS1, EMC10, EMC3, EMC4, EMC6, EMC7, EMC8, EMG1, EMG1-1, EML2, EML3, EML6, EMSY, EMSY-DT,
EMX1, EN2, EN2-DT, ENAH, ENDOD1, ENDOV, ENO1, ENO3, ENO4, ENOPH1, ENOX1, ENPP3, ENSG00000004866, ENSG00000064489, ENSG00000100101, ENSG00000105793, ENSG00000111780, ENSG00000111850, ENSG00000115239, ENSG00000116652, ENSG00000119812, ENSG00000120709, ENSG00000125695, ENSG00000132204, ENSG00000133961,
ENSG00000139323, ENSG00000140650, ENSG00000141858, ENSG00000141979, ENSG00000144785, ENSG00000145391, ENSG00000158169, ENSG00000159216, ENSG00000159712, ENSG00000162840, ENSG00000163156, ENSG00000164053, ENSG00000166272, ENSG00000167774, ENSG00000168852, ENSG00000169093, ENSG00000170919, ENSG00000174840, ENSG00000176124, ENSG00000176222, ENSG00000176700, ENSG00000176933, ENSG00000177337, ENSG00000178457, ENSG00000179362,
ENSG00000179420, ENSG00000180071, ENSG00000180385, ENSG00000181135, ENSG00000181741, ENSG00000182621, ENSG00000184012, ENSG00000184220, ENSG00000186301, ENSG00000186448, ENSG00000186676, ENSG00000187534, ENSG00000188002, ENSG00000188223, ENSG00000188280, ENSG00000196295, ENSG00000196605, ENSG00000196951, ENSG00000198277, ENSG00000198948, ENSG00000203441, ENSG00000203546, ENSG00000203709, ENSG00000203761, ENSG00000204685,
ENSG00000204709, ENSG00000204860, ENSG00000205794, ENSG00000206090, ENSG00000206120, ENSG00000212961, ENSG00000212978, ENSG00000213297, ENSG00000213443, ENSG00000213594, ENSG00000214369, ENSG00000214439, ENSG00000214546, ENSG00000214826, ENSG00000214869, ENSG00000214900, ENSG00000215110, ENSG00000215154, ENSG00000215158, ENSG00000215447, ENSG00000215492, ENSG00000215878, ENSG00000217643, ENSG00000219159, ENSG00000220804,
ENSG00000223039, ENSG00000223396, ENSG00000223401, ENSG00000223473, ENSG00000223635, ENSG00000223741, ENSG00000223745, ENSG00000224032, ENSG00000224043, ENSG00000224157, ENSG00000224311, ENSG00000224407, ENSG00000224418, ENSG00000224505, ENSG00000224614, ENSG00000224616, ENSG00000224647, ENSG00000224730, ENSG00000224807, ENSG00000224897, ENSG00000225173, ENSG00000225264, ENSG00000225302, ENSG00000225416, ENSG00000225446,
ENSG00000225511, ENSG00000225513, ENSG00000225549, ENSG00000225642, ENSG00000225728, ENSG00000225746, ENSG00000225806, ENSG00000225813, ENSG00000225870, ENSG00000225880, ENSG00000225975, ENSG00000226396, ENSG00000226435, ENSG00000226445, ENSG00000226580, ENSG00000226819, ENSG00000226859, ENSG00000226944, ENSG00000227028, ENSG00000227038, ENSG00000227110, ENSG00000227141, ENSG00000227177, ENSG00000227179, ENSG00000227313,
ENSG00000227540, ENSG00000227589, ENSG00000227702, ENSG00000227775, ENSG00000227803, ENSG00000227953, ENSG00000228043, ENSG00000228098, ENSG00000228144, ENSG00000228175, ENSG00000228274, ENSG00000228288, ENSG00000228293, ENSG00000228323, ENSG00000228327, ENSG00000228624, ENSG00000228737, ENSG00000228782, ENSG00000228791, ENSG00000228801, ENSG00000228839, ENSG00000228903, ENSG00000228956, ENSG00000229068, ENSG00000229204,
ENSG00000229447, ENSG00000229473, ENSG00000229582, ENSG00000229666, ENSG00000229715, ENSG00000229970, ENSG00000230021, ENSG00000230022, ENSG00000230091, ENSG00000230165, ENSG00000230185, ENSG00000230192, ENSG00000230212, ENSG00000230434, ENSG00000230482, ENSG00000230530, ENSG00000230641, ENSG00000230658, ENSG00000231102, ENSG00000231170, ENSG00000231188, ENSG00000231409, ENSG00000231648, ENSG00000231770, ENSG00000231840,
ENSG00000231916, ENSG00000231920, ENSG00000231988, ENSG00000232065, ENSG00000232098, ENSG00000232212, ENSG00000232342, ENSG00000232445, ENSG00000232467, ENSG00000232480, ENSG00000232542, ENSG00000232743, ENSG00000232903, ENSG00000232912, ENSG00000233008, ENSG00000233098, ENSG00000233255, ENSG00000233396, ENSG00000233405, ENSG00000233483, ENSG00000233491, ENSG00000233509, ENSG00000233516, ENSG00000233673, ENSG00000233825,
ENSG00000233868, ENSG00000233891, ENSG00000233937, ENSG00000234076, ENSG00000234350, ENSG00000234773, ENSG00000235050, ENSG00000235151, ENSG00000235354, ENSG00000235559, ENSG00000235595, ENSG00000235945, ENSG00000235957, ENSG00000236021, ENSG00000236445, ENSG00000236474, ENSG00000236514, ENSG00000236519, ENSG00000236527, ENSG00000236643, ENSG00000236677, ENSG00000236816, ENSG00000237138, ENSG00000237163, ENSG00000237170,
ENSG00000237298, ENSG00000237637, ENSG00000237719, ENSG00000237945, ENSG00000238022, ENSG00000238058, ENSG00000238287, ENSG00000238290, ENSG00000239523, ENSG00000239969, ENSG00000240006, ENSG00000240216, ENSG00000240429, ENSG00000240524, ENSG00000240777, ENSG00000240875, ENSG00000241143, ENSG00000242073, ENSG00000243300, ENSG00000243402, ENSG00000243479, ENSG00000243766, ENSG00000244036, ENSG00000244239, ENSG00000244480,
ENSG00000244513, ENSG00000244541, ENSG00000244573, ENSG00000244720, ENSG00000244879, ENSG00000245330, ENSG00000245468, ENSG00000245552, ENSG00000245750, ENSG00000245910, ENSG00000245958, ENSG00000246250, ENSG00000246263, ENSG00000246560, ENSG00000247324, ENSG00000247570, ENSG00000248050, ENSG00000248092, ENSG00000248121, ENSG00000248222, ENSG00000248275, ENSG00000248350, ENSG00000248503, ENSG00000248587, ENSG00000248807,
ENSG00000248925, ENSG00000249085, ENSG00000249262, ENSG00000249330, ENSG00000249352, ENSG00000249494, ENSG00000249572, ENSG00000249679, ENSG00000249740, ENSG00000249956, ENSG00000250159, ENSG00000250222, ENSG00000250264, ENSG00000250299, ENSG00000250357, ENSG00000250519, ENSG00000250522, ENSG00000250620, ENSG00000250629, ENSG00000250666, ENSG00000250678, ENSG00000250938, ENSG00000251062, ENSG00000251131, ENSG00000251196,
ENSG00000251301, ENSG00000251325, ENSG00000251396, ENSG00000251535, ENSG00000251569, ENSG00000251583, ENSG00000251685, ENSG00000252192, ENSG00000252211, ENSG00000252787, ENSG00000253086, ENSG00000253217, ENSG00000253244, ENSG00000253320, ENSG00000253477, ENSG00000253535, ENSG00000253552, ENSG00000253582, ENSG00000253603, ENSG00000253633, ENSG00000253669, ENSG00000253677, ENSG00000253695, ENSG00000253720, ENSG00000253801,
ENSG00000253821, ENSG00000254010, ENSG00000254027, ENSG00000254271, ENSG00000254333, ENSG00000254348, ENSG00000254483, ENSG00000254583, ENSG00000254594, ENSG00000254678, ENSG00000254732, ENSG00000254762, ENSG00000254779, ENSG00000254854, ENSG00000254860, ENSG00000254929, ENSG00000255073, ENSG00000255104, ENSG00000255113, ENSG00000255136, ENSG00000255169, ENSG00000255234, ENSG00000255236, ENSG00000255254, ENSG00000255280,
ENSG00000255292, ENSG00000255339, ENSG00000255508, ENSG00000255517, ENSG00000255568, ENSG00000255641, ENSG00000255663, ENSG00000255669, ENSG00000255725, ENSG00000255819, ENSG00000255864, ENSG00000256028, ENSG00000256044, ENSG00000256083, ENSG00000256100, ENSG00000256206, ENSG00000256237, ENSG00000256377, ENSG00000256500, ENSG00000256514, ENSG00000256632, ENSG00000256646, ENSG00000256742, ENSG00000256748, ENSG00000256825,
ENSG00000256861, ENSG00000256902, ENSG00000256950, ENSG00000256966, ENSG00000257052, ENSG00000257155, ENSG00000257169, ENSG00000257252, ENSG00000257379, ENSG00000257433, ENSG00000257489, ENSG00000257497, ENSG00000257599, ENSG00000257800, ENSG00000257818, ENSG00000257839, ENSG00000257847, ENSG00000257921, ENSG00000258017, ENSG00000258120, ENSG00000258186, ENSG00000258256, ENSG00000258284, ENSG00000258285, ENSG00000258311

Factor: PIAS1 (protein inhibitor of activated STAT 1)
